# WAY-628531

Organism: Homo sapiens
Source: Probes & Drugs

Targets (5):
- KMT2A (lysine methyltransferase 2A): biochemical pActivity 4.4
- MEN1 (menin 1): biochemical pActivity 4.4
- NPC1 (NPC intracellular cholesterol transporter 1): biochemical pActivity 5.6
- RAB9A (RAB9A, member RAS oncogene family): biochemical pActivity 5.4
- RORC (RAR related orphan receptor C): biochemical pActivity 5.2
